Organism: Homo sapiens
Source: Human Phenotype Ontology gene annotations

Genes with this phenotype in their diseases (1):
- ATL3 (atlastin GTPase 3): neuropathy, hereditary sensory, type 1F (OMIM:615632, 5/7)

Phenotype: Metatarsal fracture
A partial or complete breakage of a metatarsal bone.
Identifier: HP:0041162
Synonyms: Broken metatarsal; Broken metatarsal bone
Parent terms: is a Abnormal metatarsal morphology; is a Bone fracture; is a Fractured lower limb segment
